Disease: Candidiasis, Familial, 4
Species: Homo sapiens
Database: Rat Genome Database disease ontology annotations
Identifier: DOID:9009037
Synonyms: CANDF4; Candidiasis, Familial, Type 4; Familial chronic mucocutaneous candidiasis
Parent terms: is a chronic mucocutaneous candidiasis
Evidence codes: EXP inferred from experiment; IAGP association of genotype and phenotype

Genes annotated directly (1):
- CLEC7A (C-type lectin domain containing 7A): EXP from CTD; IAGP from OMIM; IAGP from ClinVar PMID:25741868
